Transcription factor: ZBTB10 (zinc finger and BTB domain containing 10)
Species: Homo sapiens
Database: ChEA3 tissue library, pancreas
Content: genes co-expressed with the factor in samples of this tissue

Co-expressed genes (300):
ZDBF2, PPP4R2, HAPSTR1, ZNF329, DYRK1A, RAB33B, MAPK6, ARHGAP5, MIB1, MIER3, PANK3, FEM1B, CAPN7, ZRANB1, EAF1, PPP1R15B, DMXL1, SMAD5, ZNF776, BTBD3, EPB41L5, TULP4, KLHL15, FAM169A, RANBP2,
ZNF24, ZNF518B, RLF, SMAD4, ZDHHC17, NAA30, EXOC8, LEMD3, SDE2, USP38, ZIK1, MATCAP2, ADGRV1, MARCHF7, ZNF711, BIRC6, RGPD8, ZNF460, LIN7C, N4BP2, DOP1A, ZYG11B, PTAR1, ZNF197, EIF2AK3,
ZKSCAN2, RLIM, DDX6, ZSCAN29, ZNF451, PGM3, SNX25, CAMK2D, SUCO, EIF4B, ZNF516, POLR2M, RANBP6, FRS2, RBSN, MATR3, MAP3K4, MSANTD4, IBTK, PTBP2, CAND1, UBE3A, KLHL11, MYLIP, ZNF418,
CAMSAP1, RIMBP3C, MAPK8, ZNF805, PCDH17, TMEM65, SAMD8, PIK3C2A, RAB21, RNF152, ZMYM2, GCC1, KIAA0232, THAP9, TIPARP, FAM171B, GRM8, RPS6KA3, EML5, NBAS, USP47, ZNF570, BLTP3B, JMY, INPP5F,
ZZZ3, SPAST, WNK3, SPTY2D1, ARPP19, ZBTB33, STX3, CCNT1, PELI2, BCLAF1, CPEB4, FEM1C, TP53BP1, USP9X, CDS2, ZFYVE9, RAD23B, COPB1, ZNF627, RGPD6, PALS2, PHF3, SNX30, LCORL, GZF1,
TBC1D9, SCAF8, ELF2, FBXO30, PNPLA8, PPP6R3, IREB2, ZNF304, ECPAS, LPGAT1, TNKS2, VPS54, UFM1, CEP85L, MED13, GFPT1, ASCC3, TNKS, ZNF548, ZBED6, TNPO1, DNAJB14, ZNF555, GXYLT1P3, PIKFYVE,
PJA2, GPBP1, GABARAPL1, SP4, ZNF407, ZNF134, ZNF625, SP3, WDFY3, ZFAND4, ZNF644, SELENOI, USP34, SECISBP2L, ZNF35, CSNK1G1, IPMK, VCPIP1, SNX13, PDE4D, PPP2R1B, MMP16, ZNF639, ZNF483, ZNF697,
SAMTOR, RAB11FIP2, ZNF510, ZNF468, STXBP5L, VPS13D, ZSCAN2, SLC9D1, SLC71A1, ELL2, SLC30A9, ZFR, BRAF, KDM4C, CSDE1, ZNF813, RNF180, BLTP1, RELCH, SMU1, CDC42EP3P1, DHX40, VPS13C, ARFGEF3, ZNF484,
SCN8A, ELAPOR2, PDZD8, KIF1B, SMCR8, SETX, UBR3, COG3, RMND5A, HBS1L, SIM1, CEP97, HIPK3, LRP6, AFTPH, SEC24A, SF3B1, TENT5A, RAPGEF2, SPOPL, BAG5, RUFY3, PRKCE, KLHL24, RBM12B,
ENPP1, KIAA1958, WAPL, GXYLT1P4, NUP58, FHIP2A, AGFG1, G3BP2, ZNF678, RAB39A, NPAS3, CASTOR2, UBR5, TRIM23, ZNF543, CLASP2, ARMH4, FZD3, FSTL5, ATF2, POLR2B, ATF6, LYSMD3, HERC1, DNAJC3,
CLSTN2, ACVR2B, GPRASP2, PCM1, ZBTB6, SERINC1, XPO4, NRIP1, PCDHAC1, AFF4, KLB, MAP2K4, GARIN4, CRY1, PHLPP2, C9orf72, RP1-131F15.2, TMED7, RFX3, RALGAPA1, ZNF124, ANKRD13C, ZNF136, SGMS2, ULK4,
FBXO33, SAMD5, CRY2, LNX1, KLHL9, TTBK2, PPP4R4, OTUD3, AVL9, AZIN1, ZNF229, FSD1L, TMEM132D, AP1AR, BTAF1, SPART, FNIP1, SAR1B, CNTN3, TMEM170B, NR1D2, APPL1, RAB3GAP1, PPP1CB, PRKAR1A
